Organism: Homo sapiens
Source: ChEA3 tissue library, skin
Content: genes co-expressed with the factor in samples of this tissue

Co-expressed genes (300):
CASZ1, IFFO2, CH507-42P11.8, TACC2, EVPL, HS3ST6, CEBPA, EFNA3, RAPGEFL1, EPHB6, PLA2G4F, TRIM29, PKP1, BICDL1, TINCR, HIP1R, SACK1G, SPTBN2, ZBTB7B, BNIPL, MFSD2A, ZNF750, PER1, FGFR3, PPL,
TPPP, IL20RA, TGM5, DMKN, CDC42BPG, CAMSAP3, RXRA, THBD, CRY2, ZBTB7C, ETS2, DEGS2, JUNB, GGT6, ARHGEF4, MYH14, EPHB3, EPN2, NECTIN4, LRP4, HR, ARHGAP40, VSIG10L, PDZD2, SLC46A2,
NGEF, ANKRD35, CD55, CELSR2, RALGDS, PPP1R13L, SH3RF2, GRHL3, YBX3, NBEAL2, SERPINA12, BICD2, CYP4F22, CHP2, PIM1, RAB40C, LAMB4, RP11-98L5.5, NOD2, PLEKHN1, DUOX1, TMEM184A, SH3GLB2, IL37, FOXN1,
BSPRY, JUP, PPP2R2C, PAK6, WFDC5, CALCOCO1, BRD1, VIPR1, ANO8, ANO9, PKP3, ASPRV1, COBL, ABLIM2, THEM5, CYP26B1, FOSL2, CA12, CYP4F12, KCNK7, ARHGEF10L, PPFIA3, RHOV, ARHGAP27, NOTCH3,
SACK1C, KLK11, PTK6, NR1D1, PNPLA7, LGALSL, KRT1, KRT78, HOPX, IL36R, DUSP1, GRHL1, PHYHIP, GATA3, KRT10, PLEKHG5, TOM1L2, PTK2B, CLDN1, LYPD3, CRYBG2, CALML5, IRX3, LTB4R2, HSD11B2,
PARD6G, KIFC2, SYTL1, IL34, C6orf132, CERS3, ATG9B, GPRIN2, RASSF5, LCE1C, TTC22, IL22RA1, ATP6V1C2, SACK1F, CCDC120, TACSTD2, SBSN, KLF3, DLL1, ZBTB16, TEF, TRPV6, KRT2, EPS8L1, IMPA2,
TSNARE1, ATG16L2, BICDL2, RP11-599B13.9, DUOXA1, LCE2B, ALOXE3, MAPK13, GULOP, ULK1, TMEM79, POF1B, B4GALNT3, METRNL, AC007325.2, INAVA, KCNJ18, KRT80, PSAPL1, TRIM35, AC138647.1, RDH12, GCSAM, SNRK, BCL6,
GPR157, NKPD1, CES4A, NDEL1, MAB21L4, KLC3, TMPRSS13, EPPK1, SEPTIN5, ANXA9, PERP, RASAL1, BAIAP2, CSRNP1, AQP3, MAP3K6, RALBP1, LIPM, LONRF1, BTG1, PLA2G4E, PTPN3, TXNIP, ARHGEF37, EPHX2,
KY, ALDH2, DSC3, LCN6, ESPN, TENT5B, RHOB, SLC37A2, ISM1, ULK3, WNT3A, EEF2K, CDHR1, WNT4, PPP1R13B, SLURP1, KIAA1671, RORC, GRIFIN, LORICRIN, CARMIL3, PIM3, SDR16C5, POU2F3, ATP6V1B1,
SCEL, DEGS1, FZD10, TPPP3, LY6D, TBC1D3L, AQP5, TRIM7, SCNN1B, SPSB3, ALOX12B, PLA2G4B, RNF225, EXPH5, ESYT3, IRX5, EGLN3, DLX3, LFNG, TG, LLGL2, RBBP8NL, RARG, ARHGEF5, ACAP3,
PGLYRP3, SP6, FHIP1A, ITM2B, JUND, EFS, LYNX1, SLC6A2, PLBD1, KPLCE, GSDMA, MYCL, MFSD6, KRT73, LMNTD2, BTG2, KRT72, ACER1, DSP, VAV3, JMJD7-PLA2G4B, DACT2, ALOX12, UNC93A, ABLIM1,
LAD1, EGR3, ALS2CL, PARD3, IL17RE, DLX5, IPPK, PNRC1, SEMA4A, ASPG, ALDH3B2, STX11, LCE5A, MMRN2, C2CD4D, AZGP1, PALMD, NEURL1B, KREMEN1, AZGP1P1, PIK3C2B, GRB7, RALGAPA2, KLF5, TRPV3

Transcription factor: KLF4 (KLF transcription factor 4)
